# abnormal enterocyte cell number

Organism: Mus musculus
Source: Mouse Genome Informatics, Mammalian Phenotype annotations of single-gene genotypes

deviation from the normal numbers of enterocytes

Genes whose perturbation gives this phenotype (1):
- Cldn15 (claudin 15): Cldn15<tm1Sats>/Cldn15<tm1Sats> PMID:18242218

Further genes annotated to more specific terms (5):
Mad2l2, Nkx2-3, Sav1, Tcf7l2, Trp73

Identifier: MP:0000481
Synonyms: abnormal enterocyte number
Parent terms: is a abnormal enterocyte morphology
Child terms with annotated genes: increased enterocyte cell number (2); decreased enterocyte cell number (3)
